Organism: Mus musculus
Source: Gene Ontology annotations
Aspect: molecular function
Evidence codes: EXP inferred from experiment; IBA biological aspect of ancestor; IDA direct assay; IEA electronic annotation; IGI genetic interaction; IMP mutant phenotype; IPI physical interaction; ISO sequence orthology; ISS sequence or structural similarity; NAS non-traceable author statement; TAS traceable author statement

Genes annotated directly (94):
- Eif2b2 (eukaryotic translation initiation factor 2B, subunit 2 beta): contributes to, ISO; ISS; IBA; IEA | enables, ISO; ISS PMID:27023709
- Ranbp10 (RAN binding protein 10): enables, IDA PMID:18347012; IBA
- Dock9 (dedicator of cytokinesis 9): enables, IDA PMID:15710388; IDA PMID:25851601; IEA; IBA
- Dnmbp (dynamin binding protein): enables, IDA PMID:14506234; IEA; IBA; ISO
- Cyth2 (cytohesin 2): enables, IDA PMID:18042453; IEA
- Smcr8 (Smith-Magenis syndrome chromosome region, candidate 8 homolog (human)): contributes to, ISS; IEA; ISO
- Lamtor5 (late endosomal/lysosomal adaptor, MAPK and MTOR activator 5): contributes to, ISS; IBA; ISO
- Ankrd27 (ankyrin repeat domain 27): enables, ISO; IBA; IEA
- Rgl2 (ral guanine nucleotide dissociation stimulator-like 2): enables, IDA PMID:24069211; IEA
- Rpgr (retinitis pigmentosa GTPase regulator): enables, IMP (has input UniProtKB:Q96AX2) PMID:38536817; ISS; ISO
- Elmo1 (engulfment and cell motility 1): contributes to, ISO
- Arhgef7: enables, IDA PMID:21828338; IEA; IBA; ISO
- Vav3: enables, IGI with Vav1 PMID:15249579; IMP PMID:15728722; IEA; IBA; 1 more
- Ric8a: enables, ISO; ISS; IBA; IEA
- Cyth1 (cytohesin 1): enables, IDA PMID:18042453; IEA; IBA; ISO
- Tsfm (Ts translation elongation factor, mitochondrial): enables, ISS
- Vav1: enables, IGI with Vav3 PMID:15249579; EXP PMID:15644420; EXP PMID:16203968; EXP PMID:17721087; 4 more
- Rangrf (RAN guanine nucleotide release factor): enables, IDA PMID:10811801; IBA
- Sbf1 (SET binding factor 1): enables, IBA; ISO
- Lamtor1 (late endosomal/lysosomal adaptor, MAPK and MTOR activator 1): contributes to, ISS; IBA; IEA; ISO
- Rapgef1: enables, IDA PMID:12671687; IDA PMID:14712229; IEA; ISO
- Arhgef15: enables, IDA PMID:21029865; IEA; IBA; ISO
- Hps1 (HPS1, biogenesis of lysosomal organelles complex 3 subunit 1): contributes to, ISS; IBA; ISO
- Prex2: enables, IEA; ISO; IBA
- Nucb2 (nucleobindin 2): enables, ISS; ISO
- Rap1a (Rap1a member of RAS oncogene family): enables, ISS; ISO; IEA
- Rapgef4: enables, IDA PMID:11056535; IGI with Rap1a (part of adenylate cyclase-activating G protein-coupled receptor signaling pathway; directly positively regulates G protein activity) PMID:18040047; IDA PMID:18660803; IEA; 2 more
- Mcf2l (mcf.2 transforming sequence-like): enables, IDA PMID:12637522; IEA; IBA; ISO
- Psd3 (pleckstrin and Sec7 domain containing 3): enables, IDA PMID:16707115; IEA; IBA
- Dock1 (dedicator of cytokinesis 1): contributes to, ISO | enables, IEA; IBA; ISO
- Eif2b3 (eukaryotic translation initiation factor 2B, subunit 3): contributes to, ISO; IEA | enables, IBA; ISO; IEA
- Arhgef2: enables, IDA PMID:15996550; IEA; ISS; IBA; 1 more
- Rcc1 (regulator of chromosome condensation 1): enables, IDA PMID:18347012; IBA; IEA; ISO
- Dennd1b (DENN domain containing 1B): enables, IMP PMID:26774822; IEA; ISS; ISO
- Kndc1 (kinase non-catalytic C-lobe domain (KIND) containing 1): enables, IDA PMID:17984326; IEA; IBA
- Dennd3 (DENN domain containing 3): enables, IGI PMID:21718402; IBA; IEA; ISO
- Dock10 (dedicator of cytokinesis 10): enables, IDA PMID:15710388; IDA PMID:25851601; IEA; IBA
- Eif2b4 (eukaryotic translation initiation factor 2B, subunit 4 delta): contributes to, ISO; ISS; IEA | enables, ISO; IEA; ISS PMID:27023709
- Rab3gap1 (RAB3 GTPase activating protein subunit 1): contributes to, ISO | enables, ISS; ISO
- Rasgrp3 (RAS, guanyl releasing protein 3): enables, IDA PMID:15545601; IEA
- Lamtor3 (late endosomal/lysosomal adaptor, MAPK and MTOR activator 3): contributes to, ISS; IEA; ISO
- Mcf2 (mcf.2 transforming sequence): enables, TAS PMID:11940671; IDA PMID:8464478; IEA
- Rgp1 (RAB6A GEF compex partner 1): contributes to, IBA | enables, ISS; IEA; ISO
- Sbf2 (SET binding factor 2): enables, IBA; IEA; ISO
- Farp1 (FERM, ARH/RhoGEF and pleckstrin domain protein 1): enables, IGI with Rac1 (part of Rac protein signal transduction; directly positively regulates G protein activity) PMID:35676269; IEA; ISS; IBA; 1 more
- Dennd1a (DENN domain containing 1A): enables, IDA PMID:20159556; IEA; ISS; ISO
- Rcc1l (reculator of chromosome condensation 1 like): enables, NAS PMID:12073013; ISS; IBA; IEA; 1 more
- Farp2 (FERM, RhoGEF and pleckstrin domain protein 2): enables, IDA PMID:23375260; TAS; IEA; IBA; 1 more
- Preb (prolactin regulatory element binding): enables, IDA PMID:11422940; IEA; ISO
- Rinl (Ras and Rab interactor-like): enables, IDA (has input Rab22a) PMID:21419809; IDA (has input Rab5a) PMID:21419809; IEA; IBA
- Eif2b1 (eukaryotic translation initiation factor 2B, subunit alpha): contributes to, ISO; ISS; IBA; IEA | enables, ISO; ISS PMID:27023709
- Arfgef2: enables, IEA; ISO; ISS; IBA
- Ccz1 (CCZ1 vacuolar protein trafficking and biogenesis associated): contributes to, IBA | enables, ISS; ISO
- Plcg1 (phospholipase C, gamma 1): enables, ISS; ISO
- Wdr41 (WD repeat domain 41): contributes to, IEA; ISO
- Dennd4c (DENN domain containing 4C): enables, IDA PMID:21454697; IBA; IEA; ISO
- Arhgef17: enables, IEA; ISO; IBA
- Fgd2 (FYVE, RhoGEF and PH domain containing 2): enables, IDA PMID:18838382; IEA; IBA
- Eps8l2 (EPS8-like 2): contributes to, IEA; ISO
- Chrm4 (cholinergic receptor, muscarinic 4): enables, ISO
- Eif2b5 (eukaryotic translation initiation factor 2B, subunit 5 epsilon): contributes to, ISS; ISO; IEA | enables, IEA; ISO; IBA; ISS PMID:27023709
- Tiam2 (T cell lymphoma invasion and metastasis 2): enables, IDA PMID:10364228; IEA; IBA
- Gapvd1 (GTPase activating protein and VPS9 domains 1): enables, IMP PMID:17189207; IEA; IBA; ISO
- Pcp2 (Purkinje cell protein 2 (L7)): enables, IDA PMID:10196137; IEA; IBA
- Lamtor4 (late endosomal/lysosomal adaptor, MAPK and MTOR activator 4): contributes to, ISS; IBA; ISO
- Dennd4a (DENN domain containing 4A): enables, IBA; IEA; ISO
- Sos1: enables, IMP PMID:11524436; EXP PMID:15644420; IMP PMID:15728722; EXP PMID:16203968; 11 more
- Plekhg5 (pleckstrin homology and RhoGEF domain containing G5): enables, IDA PMID:16467373; IEA; IBA
- Als2: contributes to, ISS; ISO | enables, IEA; IBA; ISO
- Rapgef3: enables, IDA PMID:14712229; IEA; ISS; IBA; 1 more
- Rapgef2: enables, IMP PMID:16272156; IMP PMID:19635461; IDA PMID:23800469; IEA; 3 more
- Gripap1 (GRIP1 associated protein 1): enables, ISO
- Madd (MAP-kinase activating death domain): enables, IBA; ISO
- Tiam1 (T cell lymphoma invasion and metastasis 1): enables, IDA PMID:12525493; IMP (has input Rac1; occurs in dopaminergic neuron; part of regulation of canonical Wnt signaling pathway) PMID:23109420; TAS; IEA; 3 more
- Lamtor2 (late endosomal/lysosomal adaptor, MAPK and MTOR activator 2): contributes to, ISS; IEA; ISO | enables, IEA
- Dock11 (dedicator of cytokinesis 11): enables, IDA PMID:15710388; IDA PMID:22494997; IDA PMID:25851601; IEA; 1 more
- Eps8l1 (EPS8 signaling adaptor L1): contributes to, ISO
- Plcd4 (phospholipase C, delta 4): enables, ISO
- Arhgef18: enables, IEA; ISO; IBA
- Cyth3 (cytohesin 3): enables, TAS PMID:10652516; IEA; ISS; IBA; 1 more
- Mon1a (MON1 homolog A, secretory traffciking associated): contributes to, IBA | enables, ISS; ISO
- Plekhg4 (pleckstrin homology and RhoGEF domain containing G4): enables, IPI with UniProtKB:P63000 PMID:23572525; IEA
- Rab3gap2 (RAB3 GTPase activating protein subunit 2): contributes to, ISO
- Arhgef9: enables, TAS PMID:11168555; IEA; IBA
- Dock5 (dedicator of cytokinesis 5): enables, IDA PMID:18396277; IDA (part of Rac protein signal transduction) PMID:27505886; IEA; IBA
- Nucb1 (nucleobindin 1): enables, ISS; ISO
- Dock8 (dedicator of cytokinesis 8): enables, IDA (has input Cdc42) PMID:22461490; IEA; IBA; ISO
- Rgl3 (ral guanine nucleotide dissociation stimulator-like 3): enables, IDA PMID:10869344; IEA; IBA
- Hps4 (HPS4, biogenesis of lysosomal organelles complex 3 subunit 2): contributes to, ISS; IBA; IEA; ISO
- Ric8b: enables, IDA PMID:16754875; IDA (has input Gnas) PMID:21467038; IDA (has input Gnal) PMID:21467038; IBA
- Sos2: enables, IDA PMID:14712229; IMP PMID:15728722; IEA; IBA
- Vav2: enables, IMP PMID:15728722; IEA; IBA; ISO
- Ric1 (RAB6A GEF complex partner 1): contributes to, IBA | enables, ISS; ISO
- C9orf72 (C9orf72, member of C9orf72-SMCR8 complex): contributes to, ISS; IBA; IEA; ISO | enables, IEA; ISS; ISO

Genes annotated directly: enables, IEA; IBA; ISO (19):
Rasgrp2, Arfgef1, Iqsec1, Kalrn, Rabgef1, Ralgps1, Iqsec2, Arhgef5, Rasgrp1, Arhgef28, Arhgef12, Rapgef6, Arhgef1, Arhgef10, Ngef, Fgd1, Rasgrf1, Rasgrf2, Ect2

Genes annotated directly: enables, IEA; ISS; IBA; ISO (17):
Arhgef16, Arhgef4, Cyth4, Dennd5a, Dennd5b, Dennd6a, Dennd6b, Dock2, Dock4, Psd, Rab3il1, Rab3ip, Rapgef5, Rasgef1b, Rasgrp4, Rin3, Spata13

Genes annotated directly: enables, IEA; IBA (34):
Arfgef3 Arhgef10l Arhgef19 Arhgef25 Arhgef26 Arhgef37 Arhgef38 Arhgef6 Dock3 Dock6 Dock7 Fbxo8 Fgd3 Fgd4 Fgd5 Fgd6 Gbf1 Iqsec3 Plekhg1 Plekhg2 Plekhg3 Prex1 Psd2 Psd4 Rabif
Ralgds Ralgps2 Rapgefl1 Rasgef1c Rgl1 Rin1 Rin2 Trio Vps9d1

Genes annotated directly: enables, IEA; ISS; ISO (5):
Abr, Akap13, Bcr, Dennd1c, Rap1gds1

Genes annotated directly: enables, ISS; IEA; ISO (8):
Mycbp2, Ccdc88a, Slc38a9, Dennd2d, Dennd2a, Dennd2b, Ccdc88c, Dennd2c

Genes annotated directly: contributes to, IBA (7):
- Mon1b (MON1 homolog B, secretory traffciking associated)
- Trappc1 (trafficking protein particle complex 1)
- Trappc10 (trafficking protein particle complex 10)
- Trappc3 (trafficking protein particle complex 3)
- Trappc3l (trafficking protein particle complex 3 like)
- Trappc4 (trafficking protein particle complex 4)
- Trappc9 (trafficking protein particle complex 9)

Genes annotated directly: enables, IEA (14):
- Lekr1 (leucine, glutamate and lysine rich 1)
- Itsn2 (intersectin 2)
- Arhgef3
- Sh2d3c (SH2 domain containing 3C)
- Obscn (obscurin, cytoskeletal calmodulin and titin-interacting RhoGEF)
- Arhgef39
- Net1 (neuroepithelial cell transforming gene 1)
- Bcar3 (breast cancer anti-estrogen resistance 3)
- Plce1 (phospholipase C, epsilon 1)
- Ect2l (epithelial cell transforming 2 like)
- Itsn1 (intersectin 1 (SH3 domain protein 1A))
- Arhgef33
- Arhgef40
- Plekhg6 (pleckstrin homology and RhoGEF domain containing G6)

Genes annotated directly: enables, ISS; IBA; IEA; ISO (4):
Dennd10, Dennd4b, Sh3bp5, Sh3bp5l

Genes annotated directly: enables, IBA (6):
Als2cl, Deptor, Eef1b2, Eef1d, Mon2, Sec61b

Genes annotated directly: enables, IEA; ISO (6):
- Egf (epidermal growth factor)
- Thg1l (tRNA-histidine guanylyltransferase 1-like (S. cerevisiae))
- Dis3 (DIS3 homolog, exosome endoribonuclease and 3'-5' exoribonuclease)
- Arhgef11
- Rasgef1a (RasGEF domain family, member 1A)
- Eps8l3 (EPS8-like 3)

Shown not to apply (2):
- Frmd7 (FERM domain containing 7): enables, IBA
- Als2cl : enables, IDA PMID:15388334

Complexes and other annotated entities (2):
- TRAPP III complex: enables, NAS PMID:27066478
- TRAPP II complex: enables, NAS PMID:27066478

GO term: guanyl-nucleotide exchange factor activity
Stimulates the exchange of GDP to GTP on a signaling GTPase, changing its conformation to its active form. Guanine nucleotide exchange factors (GEFs) act by stimulating the release of guanosine diphosphate (GDP) to allow binding of guanosine triphosphate (GTP), which is more abundant in the cell under normal cellular physiological conditions.
Identifier: GO:0005085
Synonyms: GDP-dissociation stimulator activity; GDS; GEF; guanyl-nucleotide release factor activity; guanyl-nucleotide releasing factor; Rho guanine nucleotide exchange factor
Parent terms: is a GTPase regulator activity
